Organism: Rattus norvegicus
Source: miEAA, GO Annotations indirect mature

microRNAs (1):
rno-let-7d-3p

microRNA set: 5'-deoxyribose-5-phosphate lyase activity (GO:0051575)
